Set: PMC8972054-MSB-18-e10682-s011.xlsx-Dataset EV4-THAP3 THAP3
Species: Homo sapiens
Database: Enrichr library Rummagene transcription factors
Study: PMC8972054
Set type: gene sets mined from supplementary tables of open-access papers
Resource: https://rummagene.com/

Genes (175):
PWP2, SUOX, TRAF4, RAB5B, CFAP251, SIRT7, OGG1, CUL7, CUL9, REEP2, SFXN5, HSD17B14, MAP2K7, FAM50A, PMVK, SLC35H1, PIP4K2B, DONSON, TAF2, GALE, TRIM14, NECAB3, LAT, PRKACA, NOLC1,
MAD1L1, DBP, TSFM, TUFT1, PCYT2, DHRS4L2, SIDT2, PLEC, CRELD1, DENND4B, BRIP1, CCDC138, TM2D3, THOC5, CLASRP, SSH3, WDR35, NDST2, CHRNB1, CD320, UCKL1, PHLDB3, DOK3, CYB561D1, MIF4GD,
SUPT16H, ABTB1, USF2, ARHGEF25, HNRNPUL1, ANKRD39, VCPKMT, RABIF, SLC9B2, ARFGAP2, AOX1, MAP4K2, GPN2, TAGLN, PNPLA6, IL10RB, RIT1, OSBPL7, SCG5, WSB2, POLD1, VTI1B, P3H3, USP19, A1BG,
RPS6KA4, SLC27A5, SMARCD1, SLC26A6, NXF1, RGL2, PPP3CB, CALML4, CTNNAL1, IPO4, RAVER1, IRF9, ECM1, UNC119, ORAI3, ECI1, ZNF410, DHRS4, TOMM40, UNC13D, RHOT2, CNP, SCAMP3, TPP1, FLOT2,
FCHSD1, SIPA1, TMEM120A, TNNI3, TUBGCP6, ZDHHC23, MRI1, MTG2, TSPYL2, MAN2C1, HMCES, ATN1, INPP5K, STX5, VARS1, MTSS2, AOC3, GRPEL2, HDAC10, GOLGA1, GNB3, PRKAG1, DHRS4L1, FES, ULK3,
SH2B2, GDI1, PHTF1, WDR90, DMPK, ZNF8, PRICKLE3, SPAG7, PYROXD2, CCNDBP1, EFNA4, CFAP44, ALDH4A1, LTBP4, PCBP4, GET4, AP1G2, XRN1, ROGDI, CISD3, TRIM65, VARS2, ENO2, MAPK12, PTK7,
GMIP, BCAT2, PSMG1, MXRA7, SETD6, TMEM132A, MEMO1, MBD1, PLPPR2, AKAP8, MLH3, TAPBPL, SRRT, BBS1, PPP1R37, LAMTOR3, ATXN7L2, ZNF35, MTF1, MMP14, GOLPH3L, ENTREP3, DTX3, TUT1, DIAPH1
